# hsa-miR-148a

Organism: Homo sapiens
Source: Harmonizome dataset TargetScan Predicted Nonconserved microRNA Targets
Set type: microRNA
Association: target gene-microRNA associations predicted using nonconserved miRNA seed sequences
Measurement: association by computational motif search

Genes (261):
HOPX, CNTNAP3B, MRGPRX3, KCTD16, BCCIP, KRT76, MMP10, VPS37A, CTSL, CELSR1, SCN9A, FERRY3, HPS5, ATP4B, VSIG1, ABHD12, DLEU7, RPL36A, IL15, PSMC2, LAMB2, TNFRSF6B, C2orf80, CRISP1, TMEM170A,
MRPL37, PPM1L, MCMDC2, VMP1, A4GNT, CDK14, UBA6, ADGRE1, FXR1, ZNF445, GLRX5, MPL, TUBE1, KIF14, TMEM187, PKHD1, PGRMC2, ZNF689, NUP133, SLC5A7, AGBL2, ISM2, TAX1BP1, STAP1, RPGRIP1L,
CHCHD3, ZNF544, SNRPD1, IKBIP, EMG1, LZTFL1, LYSMD3, ZNF322P1, MIGA2, TRIM59, GLIPR1, PAPSS2, KRTAP2-3, SYNC, IL23R, EXOC4, ANGPT2, HLA-C, ENTREP1, RHD, ZNF594, IRX4, CCKBR, KRT85, CENPN,
EPM2A, ASB4, SIRT4, VSIG10, USP51, HAVCR2, OTULINL, CLEC4D, BTAF1, LURAP1, FBXL9P, SMIM18, UGT1A4, SLC15A4, UGT1A8, PTGER2, NUDT12, TNIP2, UGT1A5, UGT1A3, ABI3, UGT1A7, WDR59, MRPL28, CLCN6,
PDS5A, GUCY2C, UGT1A6, UGT1A1, PSMD9, C8A, SF3A2, IL33R, PSMD1, ABHD15, NCLN, NXPE3, CLXN, HCFC2, EMP1, DUSP28, LIPI, SMIM21, UGT1A10, SYT6, UGT1A9, RASA3, MAFF, TMEM44, SYCE3,
HLA-B, RUFY2, GPR132, CDK1, TIMM23, BBS7, CFL2, TBP, COL10A1, ANXA4, DPH7, STXBP1, LINC02902, PNPLA2, XPNPEP2, LALBA, TTLL12, NPY1R, MAML3, ZNF223, TMEM97, AK4, ULBP1, IKBKB, AKAP11,
ZNF614, CENPU, SCAMP4, L2HGDH, FSIP1, ACSL3, NFE2L3, CFAP97, CHUK, ENOPH1, FAM234A, GPM6A, PABIR3, KCNN3, CNTNAP5, PLXNA4, KRTAP2-1, ETS1, FBXO48, S100A7A, EPB41L3, AP4E1, PFAS, TRPM5, ZBTB1,
PARPBP, FZD6, PKD2, SLC67A2, CAST, LARP1B, LIPG, NMI, SLC24A3, CEP85L, OPRM1, PALS1, NME7, ZC3H13, MATN3, CC2D2B, KAT7, TLCD5, AKTIP, LDLR, CPZ, LUC7L, SLC7A2, GABPB2, AGO4,
ZNF778, ANGEL2, USP33, LDOC1, FAM149A, TAC4, LRPPRC, ALG13, CLASP2, KRTAP4-5, SPON2, CSNK1D, RBMS2, CHRFAM7A, ASPH, XXYLT1, RPS6KA5, TMEM50B, ZNF75A, MCM3AP, OTC, GCA, TRIM45, PRKG2, TCF4,
LCP2, DPP4, PIGS, WIPF3, FRG2C, DHX58, SLC26A4, MUCL3, GBP3, MARF1, WDR19, SRA1, EPG5, RAG1, GCH1, TM6SF1, UBR2, BPTF, SGMS1, ORMDL1, METTL13, STEAP4, SUMF1, GNPNAT1, ERBIN,
NR1I2, TM7SF3, RAB40B, RBFA, GOLT1A, RAB39B, NAP1L1, ENDOD1, KIAA0586, PRR15, ZDHHC6

Link: http://www.targetscan.org/cgi-bin/targetscan/vert_70/targetscan.cgi?mirg=hsa-miR-148a
